Organism: Drosophila melanogaster
Source: Alliance of Genome Resources disease annotations
Evidence codes: IEA electronic annotation

Associated genes (1):
- NfI (Nuclear factor I): implicated via orthology, IEA based on NFIX (Hsa)

Disease: Marshall-Smith syndrome
A syndrome that is characterized by advanced bone age, failure to thrive, respiratory problems, dysmorphic facial features, and variable mental retardation.
Identifier: DOID:0050858
Synonyms: MRSHSS
Parent terms: is a septooptic dysplasia; is a bone development disease; is a syndrome; is a Multiple Abnormalities; is a Craniofacial Abnormalities
